GO term: dCMP deaminase activity
Species: Sus scrofa
Database: Gene Ontology annotations
Description: Catalysis of the reaction: dCMP + H2O = dUMP + NH4+.
Identifier: GO:0004132
Parent terms: is a hydrolase activity, acting on carbon-nitrogen (but not peptide) bonds, in cyclic amidines; is a deaminase activity
Aspect: molecular function
Evidence codes: IBA biological aspect of ancestor; IEA electronic annotation

Genes annotated directly (2):
- CDADC1 (cytidine and dCMP deaminase domain containing 1): enables, IBA
- DCTD (dCMP deaminase): enables, IEA; IBA
